Organism: Homo sapiens
Source: Alliance of Genome Resources disease annotations
Evidence codes: IAGP association of genotype and phenotype; IEA electronic annotation; IEP expression pattern

Associated genes (20):
- CXCR4 (C-X-C motif chemokine receptor 4): marker, IEP PMID:25347450
- HPS3 (HPS3 biogenesis of lysosomal organelles complex 2 subunit 1): implicated, IAGP PMID:11455388
- BLOC1S4 (biogenesis of lysosomal organelles complex 1 subunit 4): implicated via orthology, IEA based on Bloc1s4 (Mmu)
- HPS6 (HPS6 biogenesis of lysosomal organelles complex 2 subunit 3): implicated, IAGP PMID:12548288; IAGP PMID:19843503
- RABGGTA (Rab geranylgeranyltransferase subunit alpha): implicated via orthology, IEA based on Rabggta (Mmu)
- BLOC1S2 (biogenesis of lysosomal organelles complex 1 subunit 2): implicated via orthology, IEA based on bloc1s2 (Dre)
- HPS5 (HPS5 biogenesis of lysosomal organelles complex 2 subunit 2): implicated via orthology, IEA based on hps5 (Dre) | implicated, IAGP PMID:15296495
- HPS4 (HPS4 biogenesis of lysosomal organelles complex 3 subunit 2): implicated, IAGP PMID:12664304; IAGP PMID:11836498; IAGP PMID:23563589
- AP3B1 (adaptor related protein complex 3 subunit beta 1): implicated, IAGP PMID:12125811
- VPS33A (VPS33A core subunit of CORVET and HOPS complexes): implicated via orthology, IEA based on Vps33a (Mmu)
- RAB38 (RAB38, member RAS oncogene family): implicated via orthology, IEA based on Rab38 (Rno)
- CCZ1 (CCZ1 vacuolar protein trafficking and biogenesis associated): implicated via orthology, IEA based on ccz-1 (Cel)
- KXD1 (KxDL motif containing 1): implicated via orthology, IEA based on Kxd1 (Mmu)
- DTNBP1 (dystrobrevin binding protein 1): implicated via orthology, IEA based on dtnbp1a (Dre)
- CCL5 (C-C motif chemokine ligand 5): marker, IEP PMID:19729668
- CCZ1B (CCZ1B vacuolar protein trafficking and biogenesis associated): implicated via orthology, IEA based on ccz-1 (Cel)
- BLOC1S1 (biogenesis of lysosomal organelles complex 1 subunit 1): implicated via orthology, IEA based on Blos1 (Dme), bloc1s1 (Dre)
- BLOC1S5 (biogenesis of lysosomal organelles complex 1 subunit 5): implicated via orthology, IEA based on Bloc1s5 (Mmu)
- SLC7A11 (solute carrier family 7 member 11): implicated via orthology, IEA based on Slc7a11 (Mmu)
- SNAPIN (SNAP associated protein): implicated via orthology, IEA based on snpn-1 (Cel)

Further genes annotated to more specific terms (5):
AP3D1, BLOC1S3, BLOC1S6, HPS1, RAB27A

Disease: Hermansky-Pudlak syndrome
A syndrome characterized by oculocutaneous albinism, bleeding problems due to platelet storage pool defect, visual impairment and lysosomal accumulation of ceroid lipofuscin.
Identifier: DOID:3753
Synonyms: Hermanski-Pudlak syndrome; HPS
Parent terms: is a platelet storage pool deficiency; is a Inherited Blood Coagulation Disease; is a Syndromic Oculocutaneous Albinism
Child terms with annotated genes: Hermansky-Pudlak syndrome 1 (3); Hermansky-Pudlak syndrome 2 (2); Hermansky-Pudlak syndrome 3 (1); Hermansky-Pudlak syndrome 4 (1); Hermansky-Pudlak syndrome 5 (1); Hermansky-Pudlak syndrome 6 (1); Hermansky-Pudlak syndrome 7 (1); Hermansky-Pudlak syndrome 8 (1); Hermansky-Pudlak syndrome 9 (1); Hermansky-Pudlak syndrome 10 (1); Hermansky-Pudlak syndrome 11 (1)
